Organism: Homo sapiens
Source: Probes & Drugs

Targets (23):
- TGR: biochemical pActivity 4.35
- MAPK1 (mitogen-activated protein kinase 1): biochemical pActivity 4.45
- NPSR1 (neuropeptide S receptor 1): biochemical pActivity 5.0
- RECQL (RecQ like helicase): biochemical pActivity 4.7
- POLB (DNA polymerase beta): biochemical pActivity 5.0
- LAP (Laryngeal adductor paralysis): biochemical pActivity 4.67
- MEN1 (menin 1): biochemical pActivity 5.05
- FFP: biochemical pActivity 4.3
- ALDH1A1 (aldehyde dehydrogenase 1 family member A1): biochemical pActivity 4.8
- CCR6 (C-C motif chemokine receptor 6): biochemical pActivity 4.73
- KMT2A (lysine methyltransferase 2A): biochemical pActivity 5.05
- LACZ: biochemical pActivity 4.47
- MCL1 (MCL1 apoptosis regulator, BCL2 family member): biochemical pActivity 6.38
- REP: biochemical pActivity 4.74
- ERVW-1 (endogenous retrovirus group W member 1, envelope): biochemical pActivity 5.0
- PHKA2 (phosphorylase kinase regulatory subunit alpha 2): biochemical pActivity 4.6
- APBA1 (amyloid beta precursor protein binding family A member 1): biochemical pActivity 5.25
- THRB (thyroid hormone receptor beta): biochemical pActivity 4.45
- DNAB: biochemical pActivity 4.25
- CACNA1B (calcium voltage-gated channel subunit alpha1 B): biochemical pActivity 5.25
- PKM (pyruvate kinase M1/2): biochemical pActivity 4.4
- AMPC: biochemical pActivity 4.0
- MAPT (microtubule associated protein tau): biochemical pActivity 4.6

Compound: ML107
